microRNA set: tongue squamous cell carcinoma
Species: Mus musculus
Database: miEAA, MNDR mature

microRNAs (1):
- mmu-miR-21a-5p
